# NB-4

Organism: Homo sapiens
Source: Harmonizome dataset COSMIC Cell Line Gene CNV Profiles
Set type: cell line
Association: gene-cell line associations by copy number variation of gene across cell lines
Measurement: copy number variation by microarray

High copy number (93):
OR7A5, OR7C2, OR7A10, OR7A17, SLC1A6, TMEM143, CRX, SLC8A2, CA11, CARD8-AS1, AP2S1, NAPA, SNAR-A12, SPHK2, GRWD1, SAE1, SNAR-C3, DBP, TPRX1, RASIP1, PPP5D1P, SPACA4, SELENOW, ARHGAP35, ELSPBP1,
SLC1A5, NAPA-AS1, STRN4, MIR3191, MIR3190, FKRP, RPL18, IZUMO1, SNAR-A1, ODAD1, BBC3, KDELR1, FGF21, SNAR-C4, SACK1E, EHD2, SNAR-C2, KPTN, NTN5, EMP3, PRKD2, BICRA, NOP53, PTGIR, SULT2A1,
ZNF541, DACT3, SNAR-E, ZSWIM9, ZNF114, CALM3, TMEM160, MEIS3, CYTH2, SYNGR4, MAMSTR, BSPH1, CABP5, CCDC9, ZC3H4, CARD8, SNORD23, MIR320E, FUT1, DACT3-AS1, NPAS1, KCNJ14, GRIN2D, GNG8, LMTK3,
PLA2G4C, LIG1, SULT2B1, SNAR-A3, ZNF248, ANKRD30A, ZNF33BP1, MTRNR2L7, FUT2, C5AR1, FUT2BP, C5AR2, DHX34, PCAT1, CCAT1, POU5F1B, MIR1204, PVT1

Low copy number (5):
- OR52N5 (olfactory receptor family 52 subfamily N member 5)
- IZUMO3 (IZUMO family member 3)
- ELAVL2 (ELAV like RNA binding protein 2)
- OR52N1 (olfactory receptor family 52 subfamily N member 1)
- IFNE (interferon epsilon)
